# CGAUCGU

Organism: Mus musculus
Source: miEAA, miRBase Seed family mature

microRNAs (1):
- mmu-miR-1843b-3p
